GO term: cleavage body
Species: Bos taurus
Database: Gene Ontology annotations
Description: A nuclear body that contains proteins involved in pre-mRNA 3'-end cleavage and polyadenylation, such as DDX1, CSTF2 and CPSFs, as well as the transcription factors TFIIE and TFIIF. Cleavage bodies are localized adjacent to Cajal bodies and are involved in mRNA3'-end processing.
Identifier: GO:0071920
Parent terms: is a nuclear body
Aspect: cellular component
Evidence codes: ISS sequence or structural similarity

Genes annotated directly (2):
- CSTF2 (cleavage stimulation factor subunit 2): located in, ISS
- DDX1 (DEAD-box helicase 1): located in, ISS
